Organism: Homo sapiens
Source: Rat Genome Database disease ontology annotations
Evidence codes: IAGP association of genotype and phenotype

Genes annotated directly (1):
- KRT5 (keratin 5): IAGP from ClinVar; IAGP from OMIM; IAGP from ClinVar PMID:10354017; 3 more

Disease: Generalized Epidermolysis Bullosa Simplex 2B
Identifier: DOID:9004270
Synonyms: EBS2B; epidermolysis bullosa simplex 2B, Koebner type; generalized intermediate epidermolysis bullosa simplex-2B
Parent terms: is a epidermolysis bullosa simplex
